olfactory placode morphogenesis
Danio rerio, Gene Ontology annotations

The process in which the anatomical structures of the olfactory placode are generated and organized. The olfactory placode is a thickening of the neural ectoderm in the head region of the vertebrate embryo which develops into the olfactory region of the nasal cavity.

Identifier: GO:0071699
Parent terms: is a embryonic morphogenesis; is a ectodermal placode morphogenesis; part of olfactory placode development
Child terms with annotated genes: olfactory placode formation (3)
Aspect: biological process
Evidence codes: IMP mutant phenotype

Genes annotated directly (4):
- st8sia6 (ST8 alpha-N-acetyl-neuraminide alpha-2,8-sialyltransferase 6): acts upstream of or within, IMP PMID:24427155
- fgfr1a (fibroblast growth factor receptor 1a): acts upstream of or within, IMP PMID:24427155
- homer2 (homer scaffold protein 2): acts upstream of or within, IMP PMID:24427155
- dlx5a (distal-less homeobox 5a): acts upstream of or within, IMP PMID:24427155

Further genes annotated to more specific terms (3):
axin1, dlx3b, dlx4b
